axoneme assembly (GO:0035082)
Homo sapiens, miEAA, GO Annotations indirect mature

microRNAs (54):
- hsa-miR-548x-3p
- hsa-miR-548am-3p
- hsa-miR-548a-3p
- hsa-miR-2116-3p
- hsa-miR-6792-3p
- hsa-miR-3662
- hsa-miR-6828-5p
- hsa-miR-532-3p
- hsa-miR-375-3p
- hsa-miR-362-3p
- hsa-miR-1260a
- hsa-miR-3529-3p
- hsa-miR-4786-3p
- hsa-miR-124-3p
- hsa-miR-2053
- hsa-miR-4503
- hsa-miR-16-5p
- hsa-miR-548e-3p
- hsa-miR-452-3p
- hsa-miR-4789-3p
- hsa-miR-8068
- hsa-miR-548f-3p
- hsa-miR-150-5p
- hsa-miR-329-3p
- hsa-miR-8485
- hsa-miR-3941
- hsa-miR-548aq-3p
- hsa-miR-6072
- hsa-miR-548ar-3p
- hsa-miR-376a-5p
- hsa-miR-1224-3p
- hsa-miR-4789-5p
- hsa-miR-1909-5p
- hsa-miR-335-5p
- hsa-miR-651-3p
- hsa-miR-548aj-3p
- hsa-miR-6507-3p
- hsa-miR-4713-5p
- hsa-miR-5189-3p
- hsa-miR-1260b
- hsa-miR-548j-3p
- hsa-miR-548az-3p
- hsa-miR-6891-3p
- hsa-miR-3065-5p
- hsa-miR-548ae-3p
- hsa-miR-4691-5p
- hsa-miR-6792-5p
- hsa-miR-10a-5p
- hsa-miR-4428
- hsa-miR-548ah-3p
- hsa-miR-141-5p
- hsa-miR-603
- hsa-let-7a-5p
- hsa-miR-670-3p
